Structure: vasculature
Species: Mus musculus
Database: Alliance of Genome Resources curated wild-type expression
Identifier: EMAPA:36729
Parent terms: part of vascular system
Child terms with annotated genes: choroidal vasculature (16); eye vasculature (25)
Aspect: anatomical structure

Genes expressed here (6):
- Sostdc1 (sclerostin domain containing 1): (TS28, knock-in reporter) PMID:23994639
- Pdgfrb (platelet derived growth factor receptor, beta polypeptide): (TS22, RNA in situ) PMID:34321999
- Pecam1 (platelet/endothelial cell adhesion molecule 1): (TS22, immunohistochemistry) PMID:32182215
- Vezf1 (vascular endothelial zinc finger 1): (TS21, RNA in situ) PMID:9986727
- Lcp1 (lymphocyte cytosolic protein 1): (TS22, RNA in situ) PMID:34321999
- Cav1 (caveolin 1, caveolae protein): (TS23, immunohistochemistry) PMID:11748292

Further genes annotated to more specific terms (34):
Acta2, Amelx, Apaf1, Atp6v0a4, Ccm2l, Cdh5, Cspg4, Ctnnb1, Cxcl12, Dach1, Dll4, Emcn, Fgd5, Gja5, Hlx, Hsp90aa1, Hsp90ab1, Hspa8, Hspd1, Hspg2, Igfbp7, Itgb5, Jag2, Kdr, Lamc1,
Lamc3, Mfsd2a, Nrp1, Nrp2, Pald1, Prnd, Synj2bp, Tcirg1, Tjp1
